# Suppressive regulatory T cell, Liver, Hepatocellular Carcinoma

Organism: Homo sapiens
Source: CellMarker 2.0
Tissue: Liver
Condition: Hepatocellular Carcinoma

Marker genes (14):
- FOXP3 (forkhead box P3): review (PMID 35304295)
- TNFRSF9 (TNF receptor superfamily member 9): review (PMID 35304295)
- TNFRSF4 (TNF receptor superfamily member 4): review (PMID 35304295)
- ICOS (inducible T cell costimulator): review (PMID 35304295)
- CCR8 (C-C motif chemokine receptor 8): review (PMID 35304295)
- TIGIT (T cell immunoreceptor with Ig and ITIM domains): review (PMID 35304295)
- TNFRSF18 (TNF receptor superfamily member 18): review (PMID 35304295)
- PCLAF (PCNA clamp associated factor): reported as KIAA0101; review (PMID 35304295)
- CTLA4 (cytotoxic T-lymphocyte associated protein 4): review (PMID 35304295)
- IL2RA (interleukin 2 receptor subunit alpha): reported as CD25; review (PMID 35304295)
- CXCL13 (C-X-C motif chemokine ligand 13): review (PMID 35304295)
- LAYN (layilin): review (PMID 35304295)
- TYMS (thymidylate synthetase): review (PMID 35304295)
- ENTPD1 (ectonucleoside triphosphate diphosphohydrolase 1): review (PMID 35304295)

Papers: Understanding initiation and progression of hepatocellular carcinoma through single cell sequencing. Biochimica et biophysica acta. Reviews on cancer 2022 (PMID 35304295)
